Irf1 (interferon regulatory factor 1) (part 1 of 3)
Mus musculus, UniBind robust binding sites

Method: ChIP-seq peaks with a well-placed motif match, within 1000 bases of a transcription start site; from most of the collection's experiments

Genes with a site, most supported first (6047):
Gm20257, Cflar, Elk4, Tor1aip1, Usf1, Dusp10, 1700056E22Rik, Gm47015, Ncln, Stat2, Irgm1, Or2v1, Ifi47, Xaf1, Ifi35, Cmpk2, Nampt, Tmem229b, Psma2, Mrpl32, Inhba, Hfe, Serpinb9, Idnk, Gm48295,
Erap1, Gm35215, Psme1, Rnf31, Psme2, Parp4, Cpap, Parp10, Socs1, Rtp4, Parp9, Dtx3l, Gm49662, Mx2, Cmtr1, H2-T24, H2-T22, Gm6034, ENSMUSG00000092457, Clic5, Dcp2, Cd274, Ifit1, Ifit1bl2, Acsl5,
Gm37520, Rbm43, Nmi, Ifih1, Gm25857, Tmem87a, Ganc, Sppl2a, Rbck1, Zbp1, Ogfr, Tnfsf10, Ctso, ENSMUSG00000084846, ENSMUSG00000106227, Mov10, Gbp7, Gbp3, Gbp2, Casp8ap2, Isg15, Nub1, Oasl2, Oas1c, Oas1b,
Gm42917, Trim56, Pomp, Akr1b1, Tmem140, Zc3hav1, Parp12, 4930599N23Rik, Snx10, Usp18, Gm44148, ENSMUSG00000093153, Gm45713, Flt3l, Isg20, Il18bp, Trim21, Trim34a, Trim12c, Rnf141, Ddx60, Gm45418, Bst2, Nlrc5, ENSMUSG00000097194,
Ca7, Psmb10, Shfl, Tbrg1, Psma4, AY074887, Uba7, Gm31812, Clasp1, Slamf8, Traf5, Gm26879, Crybg1, ENSMUSG00000075162, Tbk1, Ccm2, ENSMUSG00000084231, Tgtp2, Carinh, Rapgef6, Irgm2, Igtp, Mir1932, Rnf213, Lgals8,
Slc12a7, Rfesd, ENSMUSG00000114366, Tpt1, Gm4285, Gm37042, Tmbim6, Tapbp, Gm19412, Tap1, Psmb9, Psmb8, Tap2, Gm20496, H2-T10, ENSMUSG00000092277, Trim26, H2-M3, Syvn1, Polr2g, Frmd4a, Il15ra, Msrb2, Ube2d3, 4930539J05Rik,
Tnfrsf14, Gbp9, Oas3, Gm43069, Gm43378, Gm43598, Samd9l, Rab19, Gm15856, Apobec1, Tapbpl, Tuba3b, Nfkbid, Whamm, B3gnt3, Nod2, Casp1, Vwa3b, Acadl, Glrx2, Gm5533, Fbxo7, ENSMUSG00000097692, Dhx58, Laptm4a,
Psma3, Mir203, Gm48857, 1110038F14Rik, Csta2, Zfp945, H2-Q4, ENSMUSG00000079505, ENSMUSG00000087838, AW112010, Jak2, Ifit1bl1, Pcgf5, Rcn1, Il7, Gm16685, Lrif1, Csf1, Gbp5, Rps20, Gm24016, Tdrd7, Tnfrsf1b, Gm43323, Cox18,
Gbp8, Gbp4, ENSMUSG00000106734, Nod1, Etv6, AU020206, Pnpla2, Cyp4v3, Irf2, Gm16675, Cyld, Mlkl, Vwa5a, Mrpl30, Mitd1, Sp110, Gm16094, Sp140, Dusp28, Gm7967, Ulbp1, Dram1, Pik3ip1, Gm12592, Dbnl,
Hus1, Gm12185, ENSMUSG00000024205, ENSMUSG00000081828, Tmem100, Scfd1, Tasor2, Psmg4, Hivep1, Arsb, Gm47210, Tcstv4, Ttc5, Itm2b, Dgkh, Nadk2, Ptk2, Gm49066, Apobec3, Zc3h7b, Parp14, Zfp160, H2-K1, H2-D1, Fer,
Tcirg1, Unc93b1, ENSMUSG00000101264, Atad1, Ifit3, Ifit3b, Slc25a28, Suv39h2, ENSMUSG00000085397, Ube2l6, Rmdn3, B2m, Dtd1, Znfx1, Zfas1, Gm25878, ENSMUSG00000098430, Ube2v1, Mocs3, Dpm1, ENSMUSG00000093752, Bltp1, ENSMUSG00000104166, Gm23723, Gm43712,
Rnf115, Polr3c, C9orf72, ENSMUSG00000084828, ENSMUSG00000081647, Tmco4, Med28, Tlr6, Gm43302, Gbp6, Wsb2, Trappc14, 6330418K02Rik, Dusp11, 4930553P18Rik, Parp11, Clec2d, Art2a, Gm44777, Xpo6, Clrn3, Ifitm3, Slc25a22, ENSMUSG00000109056, Tti2,
Snord13, Tmem192, Il12rb1, Slc10a7, N4bp1, ENSMUSG00000097111, Gm38297, Gm4644, Gm47122, Tent5d, Gm28981, Scly, Ccnt2, 2900009J06Rik, Tmbim4, Rbms2, Flt4, Cox10, ENSMUSG00000087497, Plscr3, Gna13, Gm11696, Bahcc1, Wars1, Phactr1,
Gadd45g, Fndc3a, Epsti1, ENSMUSG00000114980, Sla, Triobp, Gm49442, Ciita, Lsg1, ENSMUSG00000096022, H2-T23, 2410017I17Rik, H2-T7, Eif2ak2, Cdkl4, Ttc9c, Slc15a3, ENSMUSG00000118027, Cutc, Cox15, Casp7, Psd4, Ciz1, Gm26227, Mmp24os1,
Srsf6, Gid8, Dido1, Ctss, Gm43329, Dennd2d, Bcar3, Tlr4, Stim2, Ep400, Clip2, Gm42884, Gm15739, C1ra, Cdca3, Usp5, Gm44000, Gm44182, Mill2, Il27, Mvp, Tnfsf13b, Otud4, Ap1g1, Foxf1,
Armc8, Nktr, Fmr1, ENSMUSG00000098736, Mgat4a, ENSMUSG00000099576, Glrp1, Lrrfip1, Ddx59, 9230116N13Rik, Trmt1l, Rnasel, Cacybp, 4933417C20Rik, Gm7804, Calhm6, Washc4, ENSMUSG00000112082, Gns, Rars1, Col23a1, Faxdc2, Pik3r5, Nlrp1b, Slfn5,
Slfn8, Trim25, Mrpl27, Eme1, Med1, Sptlc2, Tfap2a, Il3ra, Angpt1, ENSMUSG00000097805, ENSMUSG00000097493, Gsdmd, Gm49607, Timmdc1, 9530082P21Rik, Srsf3, Gm16196, Zfp952, Daxx, BC051226, Abhd16a, Aif1, H2-Q7, Mir6361, Gm23205,
Isoc1, Synpo, ENSMUSG00000076229, ENSMUSG00000117754, Tmx3, Gm31166, Smarca2, Tcf7l2, Ptpa, Zbtb6, ENSMUSG00000083449, Sec23b, ENSMUSG00000074629, Afg2a, Nudt6, Gm24150, Gm17146, Pmvk, Chtop, Rfx5, Tmem67, Mad2l2, Gm43728, Gm43776, Smim14,
Gm43552, ENSMUSG00000107195, Scarb2, Aff1, Gbp11, Herc6, 1600020E01Rik, Sumf1, Gm44151, 1810019N24Rik, Ppp1r37, Myo7a, Capn5, Or52b3, Arl6ip1, Lhpp, Ptpre, Tpcn2, Nr3c2, Il15, Gm20694, Casp12, Azi2, Pcyt1b, Casp8,
Bard1, Sp100, Gm17017, Ptma, Gm4258, Slamf7, Ncoa7, Rtcb, Zdhhc17, Upp1, Tgtp1, Zfp39, ENSMUSG00000086063, Or1p1, Dynll2, Tmem106a, Icam2, Pecam1, Milr1, Prkar1a, Cdc42ep4, Dnah17, Gm48585, Ggps1, Arid4b,
E2f3, Samd4, Mapk1ip1l, ENSMUSG00000114977, Phf11b, Cysltr2, Gpalpp1, Nufip1, 4930431P22Rik, Wbp4, Elf1, ENSMUSG00000115563, Rhebl1, Zc3h7a, Slc25a1, Il1rap, Cox17, ENSMUSG00000095464, 4930453N24Rik, Atp5po, ENSMUSG00000087190, Mrps34, Nme3, Eme2, Gm17382,
ENSMUSG00000117007, Tmem217, Efhb, Adgre1, Twsg1, ENSMUSG00000097154, Taf7, Iigp1c, Iigp1, Cpt1a, Rela, Batf2, Slc3a2, Pdss1, ENSMUSG00000069136, Slc2a6, St6galnac4, Fnbp4, Pltp, Zmynd8, Cables2, Cyp7b1, P2ry12, Tlr2, Gm55835,
Txnip, Pkn2, Gm43646, Col15a1, Epb41, Ubr4, Gm13203, Abcb1a, Gsap, Sh3bp2, Fryl, Gm57857, Oasl1, Gm13822, Ptcd1, Cpsf4, Irf5, Tmem209, Akr1b10, Gm25283, Gm44439, BC049715, 4732471J01Rik, Lrrc51, ENSMUSG00000108760,
Nsmce4a, Pwwp2b, Irf7, Tlr3, Lsm6, Elmod2, Tnpo2, Kars1, Terf2ip, Gm47154, Fbxl12, Ubl5, Ets1, Terf1, Arid5a, Stat1, Ikzf2, Gm37045, Mr1, Kmo, Mtarc2, Lrp11, Ascc3, Msl3l2, Unc5b,
Rab3ip, ENSMUSG00000112627, Gm5431, Ccl12, Spop, ENSMUSG00000085578, 4833417C18Rik, Cbx1, Rara, Gm48896, Tmem18, ENSMUSG00000064489, Gm11292, Tent4a, ENSMUSG00000089940, Atxn7, 1700109I08Rik, Tlr11, 4931414P19Rik, Fgf9, Cpq, Gm19303, Rnf139, Gm49356, Pacsin2,
Scaf11, Gm9961, B3gnt5, ENSMUSG00000116946, B4galt4, 4932412D23Rik, Gm25986, App, Dll1, Chd1, Slc37a1, ENSMUSG00000118295, Prr3, ENSMUSG00000092366, Gm17133, Rab12, Lpin2, Riok3, Asah2, Cpeb3, Marchf5, Trdmt1, Wipf1, Morrbid, Psmf1,
Adar, Dennd4b, H4c14, Gm38227, Nfkb1, Pigk, Tnfsf15, Spata6, ENSMUSG00000083473, Oas1a, Ssc4d, Rasa4, Mad1l1, Kbtbd2, ENSMUSG00000108080, Gm44292, Bid, Clec1a, Sertad3, Nr1h2, Slc6a21, Gm44633, Trim30d, Pycard, Gm45205,
Bag3, Chst15, ENSMUSG00000054822, Gm45542, Il18, Bco2, Rbm15b, Ccrl2, Clasp2, Gm23323, Arhgef6, Atp11c, Amer1, Chmp1b2, Slco5a1, 1700067G17Rik, ENSMUSG00000077516, Ptgs2os2, Gm37669, Lin9, Gm48061, Gm5950, Gm32255, Gm29684, Esyt1,
Mat2b, ENSMUSG00000082750, Top3a, Smcr8, Nlrp1a, Brip1, Brip1os, Hap1, Stat5a, Atxn7l3, ENSMUSG00000057160, Jdp2, Gm47863, Gm26839, Gm20702, Exoc3l4, Gm47754, Zfp455, Thrb, Lrmda, Sfmbt1, Gm49364, Phf11a, Acod1, Gm49095,
Lrrk2, 4930578M01Rik, Bfar, Pphln1-ps1, Lpp, Gm48978, Gm7177, Anks1, H2-K2, H2-T13, H2-T5, Gm20478, Gm49944, Birc6, Seh1l, Gm26910, Gm47735, Naif1, Wdr38, ENSMUSG00000085755, ENSMUSG00000085261, Fbn1, Psma7, Ss18l1, Gnb4,
Selenot, ENSMUSG00000036381, Mbnl1, Il12a, Rhbg, Khdc4, Tln1, Creb3, ENSMUSG00000088367, Usp1, Pgd, Gm42660, Zfp513, Gm43660, Tmem128, Tbc1d1, Hopx, ENSMUSG00000087541, Cdkl2, Ccng2, Ncf1, Lncpint, Tbxas1, Gm9728, Gm43635,
Bcl2l14, Amn1, Resf1, Bbc3, Gm44659, ENSMUSG00000097509, Plekha4, ENSMUSG00000087896, Gm10160, ENSMUSG00000053360, Trim30a, Gm23297, Arv1, Ttc13, Gm39317, Arhgef12, Bcl9l, Gm47205, Xrn1, ENSMUSG00000097777, Rpl29, Parp3, Cybb, ENSMUSG00000081461, ENSMUSG00000083587,
Als2, Gm16092, Gm7592, Gm55258, Tomm40l, Igsf8, Ifi211, ENSMUSG00000101746, Esr1, ENSMUSG00000111165, Cited2, Sgk1, Gm40614, Gm47644, Plxnc1, Gm48851, Gm28592, Ptprr, Osm, ENSMUSG00000085167, Lgals9, Ksr1, Evi2b, Ccl2, Slfn9,
Mir142b, Mir142, Dnmt3a, Nol10, ENSMUSG00000114024, Dhrs7, ENSMUSG00000112545, Evl, Gm48356, Mcur1, ENSMUSG00000077337, Mef2c, Msh3, Dhfr, Tnpo1, ENSMUSG00000114656, Gm47759, Nudt13, Slc7a7, Gm48725, ENSMUSG00000090881, ENSMUSG00000114998, Fyb1, ENSMUSG00000107344, ENSMUSG00000115715,
AA914427, D16Ertd472e, Mx1, Strn, Eml4, Eif1a, Nfatc1, ENSMUSG00000118152, Gm5692, Mpeg1, Or5b24, Sorbs1, Eng, Sh2d3c, ENSMUSG00000087187, Kynu, Zeb2, Baz2b, ENSMUSG00000086603, Rbms1, Gm10800, Gm24644, Nutm1, Cd40, Rps23-ps1,
Slc7a11, Slc25a44, Zfp687, ENSMUSG00000085956, Gm43070, Hsdl2, Rad54l, Phf13, Atp8a1, Gm5108, Cxcl10, Gbp10, Bcl7b, Ywhag, Rfc3, Impdh1, Herc3, Tigd2, Eogt, Pafah1b3, Gpatch1, Ctu1, ENSMUSG00000108783, Igf1r, Uvrag,
Gm45185, Trim12a, Gm15133, Gm44703, Tnfrsf26, E230032D23Rik, Fbxo8, Atp6v1b2, Slc18a1, Gse1, Birc2, Raver1, ENSMUSG00000086016, ENSMUSG00000111497, Srpra, Foxred1, Gm48127, Tmod3, Myd88, Nono, Xpr1, Fcer1g, Ifi204, ENSMUSG00000097295, Zup1,
Gm35722, Gm29585, Clk4, Msantd5l, Mir7671, Aspa, Scarf1, ENSMUSG00000088091, H3f3b, Gm11792, Atxn7l1, Agmo, Tmed8, Samd15, Cpsf2, Ndufb1, Ifi27, Gm47514, ENSMUSG00000114723, Mir7-1, Gcnt4, Rtraf, D14Ertd670e, ENSMUSG00000105501, Irf9,
Gm37820, 1700108F19Rik, Gm49001, Gpr18, Phf20l1, ENSMUSG00000116289, Tmem184b, Snu13, Pou6f1, Marf1, Mir484, Bbx, Vars1, ENSMUSG00000088480, ENSMUSG00000117638, Gm4841, F830016B08Rik, Mppe1, Ermp1, Zeb2os, ENSMUSG00000098566, Ly75, Bub1b, ENSMUSG00000074846, ENSMUSG00000086509,
Mybl2, Serinc3, Helz2, Lrig2, ENSMUSG00000105659, Cttnbp2nl, Cisd2, Ifi44, Lhx8, Wls, ENSMUSG00000087049, ENSMUSG00000082649, Ubap1, ENSMUSG00000082432, Ifnb1, Mir698, Srsf4, Dnajc8, Slc9a1, Mir5122, Rsrp1, Hp1bp3, Slc2a9, Ociad1, Gm33370,
Gm33100, Wdfy3, ENSMUSG00000106492, Gm43855, Setd1b, Pds5b, Hottip, ENSMUSG00000099173, ENSMUSG00000099229, Gm4761, Vamp5, Gm17034, ENSMUSG00000097693, 1810044D09Rik, Tmcc1, ENSMUSG00000092625, Ninj2, Klrk1, ENSMUSG00000087915, Selenow, 2310002F09Rik, Atp10a, Ap3b2, Ctsc, Art2b,
A730082K24Rik, Nrg1, LOC139432820, Gm10717, Birc3, Gm47230, Gm47175, Map2k1, ENSMUSG00000064397, Gm47066, Gripap1, Gm14636, Cul4b, Mtm1, Mid1, G530011O06Rik, Ptpn18, ENSMUSG00000100280, Gm37447, Gm15370, Gm37642, Glul, Teddm2, Mir8114, Cenpl,
Dars2, ENSMUSG00000103983, Arhgap30, Mir7683, ENSMUSG00000089429, Aida, Brox, Ranbp2, Egr2, Actr6, Gm49167, ENSMUSG00000040195, ENSMUSG00000087163, Sec61g, Pwwp2a, Nlrp3, Tefm, ENSMUSG00000083161, Slfnlnc, Ccl5, ENSMUSG00000085586, ENSMUSG00000093004, Dcakd, ENSMUSG00000089153, Sipa1l1,
Gm48242, Vrk1, Gm48889, Fam50b, Gcnt2, ENSMUSG00000076246, Zfp935, D030007L05Rik, Arsk, Skic3, Hmgcr, Ndst2, Vdac2, Arf4, ENSMUSG00000090861, ENSMUSG00000082475, Tmem260, Tox4, Rab2b, Phf11d, ENSMUSG00000114948, Dock5, Kbtbd6, 1700047G03Rik, Gm49311,
Gm8705, Cyrib, Apol7e, Gm6440, Alg3, Eef1akmt4, Eef1ece2, Sidt1, Usp25, B230307C23Rik, ENSMUSG00000097874, Tfb1m, 1700102H20Rik, ENSMUSG00000090556, ENSMUSG00000117359, Gypc, Tcf4, Malat1, Gm50343, Gm50345, Cfap77, Hat1, Gm22606, Prrg4, Dnajc24,
ENSMUSG00000074981, Gm24885, Arhgap11a, ENSMUSG00000082044, Cp, ENSMUSG00000092876, Mir3093, Mir9-1, Hax1, Gm19710, Lysmd1, Scnm1, Rngtt, Gm11934, Rars2, Orc3, Rigi, Smc2, Smc2os, Ecpas, Gm24117, Cd52, Clic4, Plekhn1, Akap9,
A630072M18Rik, Tbc1d14, Lrwd1, Alkbh4, Ubl3, C1galt1, Gm44130, Mtmr14, Rpl18-ps2, Gm44662, Cd33, Zfp710, Pgap2, Mettl9, ENSMUSG00000053358, Ndufab1, Nsd3, Nup93, Gm10722, Cwf19l2, Acad8, Thyn1, Hyls1, Pate2, Tmprss4,
Gm17944, Gm50488, Mir1198, Was, F9, Gm14761, Tcea1, Slc9a2, Ttll4, Rnf152, Gm17634, Gm37772, Ctse, Pla2g4a, Smg7, Gm37502, Cd84, Gm37033, Cd46, Adgb, E030030I06Rik, Vnn3, Gm22811, Lilrb4a, Psap,
Vps26a, Washc3, Amdhd1, Ccdc38, Glipr1, Patz1, Gm12192, Zfp287, Cxcl16, Zmynd15, Ankfy1, Nos2, Ccl4, Cnp, Itga2b, Abca8b, Rsad2, Pik3cg, ENSMUSG00000113196, Tecpr2, Cinp, Aoah, Wrnip1, Tmem170b, Gm47918,
Lpcat1, Ccnh, Gm49029, Eef1akmt1, 1700039M10Rik, Rb1, Lcp1, Zfp957, Gm20957, Them6, Sharpin, Soat2, Trap1, Gm11172, Klhl22, Gm9968, ENSMUSG00000116607, Zfp213, Gm49803, 9130008F23Rik, Spats1, Ltbp1, Arhgef37, Gm37376, Foxb2,
Apba1, Tjp2, Fas, ENSMUSG00000117848, Traf2, Stom, Slc25a12, Cd44, Phgr1, Ino80, Gm5535, Lsm14b, Gm42608, Gm37488, Ppm1l, Pdcd10, Dph5, A930005H10Rik, Gm43011, Gm42822, Gm12366, Bag1, Chmp5, 1700055D18Rik, Ifna14,
Ifna11, Efcab14, Pef1, Phactr4, Rsbn1l, Hadha, Hadhb, Khk, Stap1, Art3, Cds1, Oas1g, Gm15747, Gm42907, Prkrip1, Zkscan5, Umad1, Cadps2, Gm22267, Cnot4, Ubn2, Malsu1, ENSMUSG00000101655, Gm44248, Sinhcaf,
Gm45041, Gm39043, Arap1, Arfip2, ENSMUSG00000089847, Gm45799, Spn, Stx4a, Shcbp1, Sap30, Brd7, Gm10720, 1700012B09Rik, Gm48796, Nxpe1-ps, ENSMUSG00000052143, Hyal2, Gm9917, Cmtm6, Tgfbr2, Gm17020, Mcf2, Zfp92, Gm26726, Tasl,
Rbm41, Tceanc, Gm38342, Rpl31, ENSMUSG00000089093, Gm26287, ENSMUSG00000086721, Cyp27a1, ENSMUSG00000101328, Gm38130, Gm37954, Rabif, Gm29291, Creg1, B4galt3, Hhat, Arg1, ENSMUSG00000112758, Ppa1, Sirt6, Ankrd24, 4930459C07Rik, Btg1, Rap1b, Xpot,
Mettl1, Eef1akmt3, R3hdm2, Gm12246, Alkbh5, Tmem220, Per1, Eif5a, Gm21988, Rnasek, Ccl6, Gngt2, Nfe2l1, Cdk12, Septin9, Sectm1b, Wdcp, Acot2, ENSMUSG00000094134, ENSMUSG00000113440, Serpinb1b, Ly86, ENSMUSG00000100760, ENSMUSG00000114665, ENSMUSG00000100071,
Atg10, Uqcc5, Dleu2, Mtmr9, Ppp2r2a, Mir6539, Dmtn, Fbxl3, 4930594M22Rik, Selenop, Ropn1l, Gm49208, Enpp2, Efr3a, Apol10b, Ppil2, Hcls1, Zbtb20, ENSMUSG00000116691, Abca3, Abca17, ENSMUSG00000118107, ENSMUSG00000117575, Ankrd12, Tgif1,
Gm23125, Lrpprc, Cul2, Nr3c1, Ythdc2, Gm50237, Impa2, ENSMUSG00000091695, Zfp407, Mrpl21, Ighmbp2, Sgms1, Poll, Dpcd, Arrdc1, Dnlz, ENSMUSG00000086779, Rab14, Lhx2, Sp5, Itpka, Manbal, Sulf2, Zc2hc1a, Gm23592,
Fabp9, Gm37389, Gm43714, Slc50a1, Gm43436, Mab21l3, Gm43331, ENSMUSG00000106426, Gm43158, Gm43568, Gm15399, Mcub, Dpy19l4, Coq3, Gm24177, Tmem268, Tle1, C630043F03Rik, Ifna2, Cdkn2a, Cmpk1, Gm24045, Dnajc16, Pramel12, Spsb1,
Tmem243, Hgf, Gm43215, ENSMUSG00000118576, Gm43610, Bod1l, Tmem33, Gm40314, Btc, 2010109A12Rik, Ccni, Gm43752, Plod3, Znhit1, Pop7, 9130604C24Rik, Pilrb1, ENSMUSG00000106478, Slc46a3, Slc13a1, Pals2, Skap2, Gm44077, Gm18913, Gm23346,
Gm43903, Clec4a1, Grcc10, Rnu7, Gm15781, Tarm1, Hnrnpl, Gm44699, Gm17907, ENSMUSG00000069196, Fes, Fam168a, Gm45319, Gm23229, Tmem219, Itgal, Gm6426, ENSMUSG00000109291, Gm35021, ENSMUSG00000083905, Gm45406, ENSMUSG00000074215, Maf, Dynlrb2, Sipa1l2,
Gm31718, Mir101c, ENSMUSG00000110759, Stt3a, Gm26787, Bsx, Alg9, Scamp2, Pml, Usp3, Rsl24d1, Suv39h1, Bcor, Taf1, ENSMUSG00000081004, Plekhb2, Pard3b, ENSMUSG00000102140, Dnpep, Gm28100, ENSMUSG00000100253, Mir149, Gm24553, Gm15389, ENSMUSG00000099959,
F730311O21Rik, Rnf2, Niban1, Tor3a, Nectin4, Spata17, Gpatch2, Gm48614, Gm47693, Gm49339, Lilrb4b, Pwp2, ENSMUSG00000064317, Cirbp, Uqcc6, Ttc41, ENSMUSG00000094523, ENSMUSG00000112716, Lif, Gm11961, Gm12034, Aftph, Pnpt1, Ubtd2, G3bp1,
Zfp207, Slfn10, Slfn4, ENSMUSG00000081449, Smg8, Pitpnc1, Birc5, P4hb, Cenpx, Lrrc45, Rhob, Trib2, ENSMUSG00000097580, Max, Mideas, Dglucy, Wdr25, Dync1h1, Gm35558, Ighv5-2, Macc1, Wdr37, Gm48374, Stard3nl, Gm42683,
Zkscan4, C230035I16Rik, Ecm2, Gm48500, Gm22778, Gm5086, Naip2, Gm24578, Anxa7, Rnase6, Cma2, Tmtc4, Gm49262, ENSMUSG00000115537, Pvt1, ENSMUSG00000098998, Slurp1, Gm49412, Sack1f, Tmt1a, Prr13, Hoxc9, Zfp385a, Mgrn1, Ranbp1,
Trmt2a, Tbx1, 2510009E07Rik, Pla1a, Cxadr, Mir155, Atp5pf, Cct8, ENSMUSG00000085705, Btnl2, H2-Q2, Gm22542, Crem, Svil, ENSMUSG00000118101, Dym, Ctif, Ccdc86, Tle4, A930007I19Rik, 9130016M20Rik, Ablim1, Dclre1c, Celf2, Surf6,
ENSMUSG00000087794, Galnt3, Gm28638, ENSMUSG00000086546, Itprid2, Zswim2, Ctnnd1, Alkbh3, Rnf24, Cds2, Shld1, Mir1953, Tm9sf4, Dlgap4, 4930405A21Rik, Rab5if, 5430405H02Rik, Dnajc5, Mrps28, Gm5103, Gm1647, Cct3, Tsacc, Tars2, Slc22a15,
Gm42679, Tmem167b, Extl2, Slc30a7, Vcam1, Sh3glb1, Spata1, Trp53inp1, Zfp691, Tlr12, Kpna6, Aunip, Gm13006, Rcc2, Plekhm2, Fbxo6, Cdk6, Pmpcb, Gm9924, Slc4a1ap, Supt7l, ENSMUSG00000081618, 5830416I19Rik, Rhoh, Gm15981,
ENSMUSG00000107020, ENSMUSG00000060183, Gm2673, Rfc5, ENSMUSG00000086075, Gm5563, Oas2, Sh2b3, Arpc3, Ubc, Gm10382, Asl, Tnip3, Gm44770, ENSMUSG00000108371, Pcyox1, Aak1, Rab43, ENSMUSG00000100219, Kdm5a, H4c16, Gm43969, Zfp110, Calm3, Nectin2,
Zfp14, ENSMUSG00000086184, 1700028J19Rik, Mcee, ENSMUSG00000108812, Gm21057, ENSMUSG00000109171, Taf10, Gm45020, Rps15a, Fus, Pgghg, Gm45250, Rwdd4a, Trappc11, Atp13a1, Zfp866, Cfap263, Nae1, Cdyl2, Gm38379, Nrp1, Mir1903, Mmp13, Maml2,
Mtmr2, Icam5, Mir1900, Gm47079, Mir199a-1, Ldlr, ENSMUSG00000097155, Zbtb44, ENSMUSG00000111088, Jaml, Cox7a2, Atr, 1700065D16Rik, Dnajc13, Gm37563, Mrpl3, Atp2c1, Tlr9, Gmppb, Rnf123, Usp19, Qars1, Slc26a6, Cfp, Ercc6l,
ENSMUSG00000083889, Cysltr1, Tasl2, Sdhaf4, ENSMUSG00000102495, Pid1, Ugt1a7c, Ndufa10, Kdsr, Dyrk3, Gm37949, Rgs18, 2810414N06Rik, Edem3, Cep350, ENSMUSG00000102833, Fam20b, F5, Gm16548, Nme7, Blzf1, 1700029M03Rik, Uhmk1, 4930500M09Rik, Gm37030,
Slamf6, Tagln2, Ifi214, Mndal, Ifi205, Tfb2m, Cnst, Mir6904, Nvl, Cnih4, Hlx, Cr1l, Ginm1, B430219N15Rik, Gm48546, ENSMUSG00000110967, Gm47445, ENSMUSG00000097742, ENSMUSG00000112212, Icosl, Agpat3, ENSMUSG00000112641, Pdxk, Nr1h4, Anks1b,
Gm34983, Kitl, Gm4065, Plek, Meis1, ENSMUSG00000092894, Rasd1, Grap, Trpv2, Stx8, Cfap52, Ntn1, Arhgef15, Asgr2, Pitpna, Nufip2, Rpl23a, C030013C21Rik, Rffl, ENSMUSG00000064856, Ddx52, Rsad1, Psmb3, Slc25a39, Snhg16,
Snord1c, Fn3krp, Gm48610, ENSMUSG00000113669, Gm47713, Gm18726, Ahr, Gm48236, Mis18bp1, Sos2, Gm7986, Gm39473, Rdh11, Actn1, Gm49654, Dpf3, Gm29361, Dlst, Dio2, Gm26512, Efcab11, Tdp1, ENSMUSG00000093765, Or2w6, H2bc13,
H2ac13, H3c10, ENSMUSG00000105014, H4c1, Gm29675, Nedd9, Gm26877, Cenpp, Nol8, Rnf44, Ndufs6, Mrpl36, Gm37054, Parp8, Rpp14, ENSMUSG00000114586, Ube2e1, Arhgef3, ENSMUSG00000114553, Ktn1, Gm49342, Pnp, Cryl1, Kif13b, Ebf2,
ENSMUSG00000093744, 4933402J15Rik, Lrch1, Pcca, Il7r, Ebag9, Tmem71, Exosc4, Tomm22, Enthd1, Grap2, Serhl, ENSMUSG00000115925, 4930509G22Rik, Cep20, Scarf2, Tango2, Ubxn7, Fbxo40, Gm49735, Cd200l2, Nit2, Hspa13, Gabpa, 4930517M08Rik,
Snx9, Mrpl18, Tcp1, Rgmb, Fpr2, Fpr3, Itpr3, Snrpc, Stk38, Rgl2, Or2h1, Uhrf1, ENSMUSG00000073374, Gm20703, Rhoq, Gm18763, Wac, Rnf125, Fam53c, Prelid2, Fem1c, ENSMUSG00000086600, Cd74, Pias2, Slc14a1,
Rad9a, Gm30082, Drap1, AI837181, ENSMUSG00000099757, Gm26183, Gm25443, Fam111a, Lpxn, Got1, Fbxl15, Fam107b, ENSMUSG00000103542, 4930447M23Rik, Tsc1, Ptges2, Hc, Dab2ip, Ttll11, Rnd3, Gm13656, Dnajc10, Calcrl, Gm23390, Dgkz,
Lmo2, Galk2, Chchd5, ENSMUSG00000089898, Pofut1, Plagl2, Kcnb1, 1110018N20Rik, Stx16, Gm5150, Anxa5, 1810062G17Rik, Mir7009, Gm12534, Ankrd50, Serp1, Eif2a, ENSMUSG00000106553, Psmb4, ENSMUSG00000093507, Gm10964, ENSMUSG00000105371, Gar1, Gm43351, ENSMUSG00000105396,
Gbp2b, Gtf2b, ENSMUSG00000083735, Musk, Gm24234, Gm11249, Plin2, Ifna4, Cyp2j9, ENSMUSG00000080142, Cyp4a30b, Mob3c, Mknk1, Gm12862, Xkr8, Gm13100, Pik3cd, Ube2j2, Mterf1b, Il6, Tmem214, Arap2, Nsun7, Rufy3, Idua,
Kctd10, Ube3b, Vsig10, ENSMUSG00000072688, AI480526, Ncor2, Lamtor4, Gpr146, Rac1, Ccz1, ENSMUSG00000093856, N4bp2l2, Gm43196, Gng11, Tfec, Nup205, Gm5990, Kdm3a, Polr1a, Ptcd3, Mat2a, Isy1, Chchd6, Foxp1, Rad18
